Organism: Escherichia coli K-12
Source: Gene Ontology annotations
Aspect: biological process
Evidence codes: IBA biological aspect of ancestor; IEP expression pattern; NAS non-traceable author statement

Genes annotated directly (9):
- dcyD (D-cysteine desulfhydrase): acts upstream of or within, IEP PMID:11527960
- rhsD (protein RhsD): acts upstream of or within, IEP PMID:8808933
- ssuA (aliphatic sulfonate ABC transporter periplasmic binding protein): involved in, NAS PMID:10781534
- ssuB (aliphatic sulfonate ABC transporter ATP binding subunit): involved in, NAS PMID:10781534
- ssuC (aliphatic sulfonate ABC transporter membrane subunit): involved in, NAS PMID:10781534
- ssuD (FMNH2-dependent alkanesulfonate monooxygenase): involved in, NAS PMID:10480865
- tauA (taurine ABC transporter periplasmic binding protein): involved in, NAS PMID:10781534
- tauB (taurine ABC transporter ATP binding subunit): acts upstream of or within, IEP PMID:8808933 | involved in, NAS PMID:10781534
- tauC (taurine ABC transporter membrane subunit): acts upstream of or within, IEP PMID:8808933 | involved in, NAS PMID:10781534; IBA

Complexes and other annotated entities (3):
- Aliphatic sulfonate ABC transporter complex: involved in, NAS PMID:10781534
- Taurine ABC transporter complex: involved in, NAS PMID:10781534
- Alkanesulfonate monooxygenase complex: involved in, NAS PMID:10480865

GO term: cellular response to sulfur starvation
Any process that results in a change in state or activity of a cell (in terms of movement, secretion, enzyme production, gene expression, etc.) as a result of deprivation of sulfur.
Identifier: GO:0010438
Parent terms: is a cellular response to starvation
